Organism: Rattus norvegicus
Source: Alliance of Genome Resources disease annotations
Evidence codes: IEA electronic annotation

Associated genes (2):
- Smarca4 (SWI/SNF related BAF chromatin remodeling complex subunit ATPase 4): implicated via orthology, IEA based on brm (Dme)
- Smarca2 (SWI/SNF related BAF chromatin remodeling complex subunit ATPase 2): implicated via orthology, IEA based on SMARCA2 (Hsa), brm (Dme)

Disease: Nicolaides-Baraitser syndrome
A syndrome that is characterized by severely impaired intellectual development, early-onset seizures, short stature, dysmorphic facial features, and sparse hair and that has material basis in heterozygous mutation in the SMARCA2 gene on chromosome 9p24.
Identifier: DOID:0081441
Synonyms: intellectual disability-sparse hair-brachydactyly syndrome; NBS; NCBRS; sparse hair and mental retardation; sparse hair-impaired intellectual development syndrome
Parent terms: is a autosomal dominant disease; is a intellectual disability; is a syndrome; is a hypotrichosis; is a Congenital Foot Deformities; is a Facies
